caudal vertebra
Danio rerio, ZFIN single-gene phenotypes, by affected structure or process

Vertebra bearing a hemal arch and spine. The most posterior caudal vertebrae support the caudal fin and are referred to as preural vertebrae.

Identifier: ZFA:0000326
Synonyms: caudal vertebrae
Parent terms: is a vertebra
Child terms with annotated genes: hemal arch (21); preural vertebra (4)
Aspect: zebrafish anatomy

Genes whose perturbation gives this phenotype (10):
- col27a1a (collagen, type XXVII, alpha 1a): (hemal spine decreased amount) WT + MO1-col27a1a + MO2-col27a1a ZDB-PUB-100105-32
- gja1b (gap junction protein alpha 1b): (decreased length) gja1b<tl28d/+> ZDB-PUB-160430-1
- hoxb13a (homeobox B13a): (increased amount) hoxb13a<udc4/udc4> ZDB-PUB-240120-4
- hoxc13a (homeobox C13a): (increased amount) hoxc13a<udc5/udc5> ZDB-PUB-240120-4
- kif6 (kinesin family member 6): (curved) kif6<gw326/gw326> ZDB-PUB-141007-7
- meox1 (mesenchyme homeobox 1): (neural arch fused with caudal vertebra neural arch) meox1<tm26/tm26> (TU) ZDB-PUB-181003-18
- nkx3-2 (NK3 homeobox 2): (fused with caudal vertebra) nkx3-2<ua5011/ua5011> ZDB-PUB-210120-15; (rotated) nkx3-2<ua5011/ua5011> ZDB-PUB-210120-15
- ppp2r3b (protein phosphatase 2, regulatory subunit B'', beta): (curved ventral) ppp2r3b<u1001/u1001> ZDB-PUB-230427-56
- slc39a8 (solute carrier family 39 member 8): (malformed) slc39a8<stl583/stl583> (AB) ZDB-PUB-181012-5; (fused with caudal vertebra) slc39a8<stl583/stl583> (AB) ZDB-PUB-181012-5
- trpm7 (transient receptor potential cation channel, subfamily M, member 7): (condensed) trpm7<j124e1/j124e1> ZDB-PUB-050413-15

Further genes annotated to more specific terms (20):
mafbb b3galt6 csf1ra plod2 hes6 col1a1a bmp6 rspo2 col1a2 col1a1b chd7 bmp7b xpr1b tshr dstyk tbx6 bmp1a ltbp1 gdf5 enpp1
